Organism: Caenorhabditis elegans
Source: WormEnrichr library GO Biological Process GeneRIF
Set type: genes linked to the term through PubMed papers that mention both

Genes (40):
ash-2, blmp-1, ceh-22, daf-7, dot-1.1, dpy-30, fcd-2, fncm-1, helq-1, his-24, his-3, hpl-1, hpl-2, htas-1, htz-1, ire-1, jmjd-1.1, jmjd-5, let-418, lin-40, mes-2, mes-4, mys-1, nrde-1, nurf-1,
prmt-5, rad-51, rbr-2, rfs-1, rha-1, rtel-1, sams-1, set-1, set-2, spr-5, tra-1, utx-1, wdr-5.1, wsp-1, zfp-1

Set: regulation of histone methylation (GO:0031060)
